Organism: Homo sapiens
Source: miEAA, miRTarBase mature

microRNAs (49):
hsa-miR-1224-3p, hsa-miR-1226-5p, hsa-miR-1250-3p, hsa-miR-125a-3p, hsa-miR-3126-5p, hsa-miR-3155a, hsa-miR-3155b, hsa-miR-3190-5p, hsa-miR-335-5p, hsa-miR-338-3p, hsa-miR-340-3p, hsa-miR-3663-5p, hsa-miR-3934-5p, hsa-miR-4435, hsa-miR-4446-5p, hsa-miR-4454, hsa-miR-4510, hsa-miR-4684-5p, hsa-miR-484, hsa-miR-495-3p, hsa-miR-548ac, hsa-miR-548ae-3p, hsa-miR-548ah-3p, hsa-miR-548aj-3p, hsa-miR-548am-3p,
hsa-miR-548aq-3p, hsa-miR-548bb-3p, hsa-miR-548d-3p, hsa-miR-548h-3p, hsa-miR-548j-3p, hsa-miR-548x-3p, hsa-miR-548z, hsa-miR-5587-5p, hsa-miR-5688, hsa-miR-6127, hsa-miR-6129, hsa-miR-6130, hsa-miR-6131, hsa-miR-6133, hsa-miR-6734-5p, hsa-miR-6771-3p, hsa-miR-6801-5p, hsa-miR-6827-3p, hsa-miR-6834-5p, hsa-miR-6843-3p, hsa-miR-6848-3p, hsa-miR-6849-3p, hsa-miR-6875-5p, hsa-miR-764

microRNA set: SCIMP
